GO0051006 positive regulation of lipoprotein lipase activity
Homo sapiens, miEAA, miRWalk GO mature

microRNAs (7):
hsa-miR-124-3p, hsa-miR-19b-3p, hsa-miR-335-5p, hsa-miR-613, hsa-miR-615-3p, hsa-miR-7-5p, hsa-miR-935
